Stickler syndrome (disorder)
Homo sapiens, DisGeNET, all sources

UMLS: C0265253
Class: Disease or Syndrome

Score 0.3 or more (3):
- COL9A2 (collagen type IX alpha 2 chain)
- COL9A1 (collagen type IX alpha 1 chain)
- COL9A3 (collagen type IX alpha 3 chain)

Score 0.1 to 0.3 (3):
COL2A1, COL11A1, COL11A2

Score below 0.1, mostly text-mined (11):
- LOXL3 (lysyl oxidase like 3)
- BMP4 (bone morphogenetic protein 4)
- CGA (glycoprotein hormones, alpha polypeptide)
- LRP2 (LDL receptor related protein 2)
- PLXNA2 (plexin A2)
- RPS6KA3 (ribosomal protein S6 kinase A3)
- SULT2A1 (sulfotransferase family 2A member 1)
- TECTA (tectorin alpha)
- WRN (WRN RecQ like helicase)
- ZAP70 (zeta chain of T cell receptor associated protein kinase 70)
- MYP10 (myopia 10)
